Organism: Homo sapiens
Source: DIANA-TarBase v9

Targets supported by HITS-CLIP (106):
- ADAM23 (ADAM metallopeptidase domain 23)
- ADO (2-aminoethanethiol dioxygenase)
- AGK (acylglycerol kinase)
- ANP32E (acidic nuclear phosphoprotein 32 family member E)
- APBA2 (amyloid beta precursor protein binding family A member 2)
- ARPC1B (actin related protein 2/3 complex subunit 1B)
- ATAD2B (ATPase family AAA domain containing 2B)
- ATP5MF-PTCD1 (ATP5MF-PTCD1 readthrough)
- CALD1 (caldesmon 1)
- CAMSAP1 (calmodulin regulated spectrin associated protein 1)
- CAND1 (cullin associated and neddylation dissociated 1)
- CCNT1 (cyclin T1)
- CD63 (CD63 molecule)
- CHD4 (chromodomain helicase DNA binding protein 4)
- CHL1 (cell adhesion molecule L1 like)
- CIP2A (cellular inhibitor of PP2A)
- CLTC (clathrin heavy chain)
- CNTN1 (contactin 1)
- CTNNA2 (catenin alpha 2)
- CXXC5 (CXXC finger protein 5)
- CYFIP2 (cytoplasmic FMR1 interacting protein 2)
- DCAF7 (DDB1 and CUL4 associated factor 7)
- DGKB (diacylglycerol kinase beta)
- DNAJC13 (DnaJ heat shock protein family (Hsp40) member C13)
- DNER (delta/notch like EGF repeat containing)
- DPYSL3 (dihydropyrimidinase like 3)
- DSEL (dermatan sulfate epimerase like)
- ENSG00000255330
- ENSG00000285238
- ENSG00000288894
- ERP44 (endoplasmic reticulum protein 44)
- EWSR1 (EWS RNA binding protein 1)
- FAM135B (family with sequence similarity 135 member B)
- FAM78B (family with sequence similarity 78 member B)
- FBXO10 (F-box protein 10)
- GGNBP2 (gametogenetin binding protein 2)
- GRIK1 (glutamate ionotropic receptor kainate type subunit 1)
- HIPK1 (homeodomain interacting protein kinase 1)
- IGSF3 (immunoglobulin superfamily member 3)
- ITSN1 (intersectin 1)
- JADE1 (jade family PHD finger 1)
- KCMF1 (potassium channel modulatory factor 1)
- KDM5D (lysine demethylase 5D)
- KDM6B (lysine demethylase 6B)
- KIDINS220 (kinase D interacting substrate 220)
- KPNA4 (karyopherin subunit alpha 4)
- KPNA5 (karyopherin subunit alpha 5)
- LRP1B (LDL receptor related protein 1B)
- MARCHF6 (membrane associated ring-CH-type finger 6)
- MAU2 (MAU2 sister chromatid cohesion factor)
- MCM3AP (minichromosome maintenance complex component 3 associated protein)
- MGAT4B (alpha-1,3-mannosyl-glycoprotein 4-beta-N-acetylglucosaminyltransferase B)
- MKI67 (marker of proliferation Ki-67)
- MTCL3 (MTCL family member 3)
- MTMR3 (myotubularin related protein 3)
- NCOA7 (nuclear receptor coactivator 7)
- NLGN2 (neuroligin 2)
- NWD2 (NACHT and WD repeat domain containing 2)
- OLFM1 (olfactomedin 1)
- PANK3 (pantothenate kinase 3)
- PCM1 (pericentriolar material 1)
- PIK3C3 (phosphatidylinositol 3-kinase catalytic subunit type 3)
- PITPNB (phosphatidylinositol transfer protein beta)
- PLXND1 (plexin D1)
- POM121C (POM121 transmembrane nucleoporin C)
- PRKAA1 (protein kinase AMP-activated catalytic subunit alpha 1)
- PRP4K (pre-mRNA processing factor kinase PRP4K)
- PSME4 (proteasome activator subunit 4)
- PTCD1 (pentatricopeptide repeat domain 1)
- RAB3GAP1 (RAB3 GTPase activating protein catalytic subunit 1)
- RAPGEF2 (Rap guanine nucleotide exchange factor 2)
- RBM12B (RNA binding motif protein 12B)
- RLIM (ring finger protein, LIM domain interacting)
- RMDN2 (regulator of microtubule dynamics 2)
- ROCK2 (Rho associated coiled-coil containing protein kinase 2)
- S100A10 (S100 calcium binding protein A10)
- SEC62 (SEC62 preprotein translocation factor)
- SERINC5 (serine incorporator 5)
- SLC4A10 (solute carrier family 4 member 10)
- SLITRK3 (SLIT and NTRK like family member 3)
- SND1 (staphylococcal nuclease and tudor domain containing 1)
- SOCS7 (suppressor of cytokine signaling 7)
- SRSF4 (serine and arginine rich splicing factor 4)
- SYNRG (synergin gamma)
- SYT14 (synaptotagmin 14)
- TBC1D2B (TBC1 domain family member 2B)
- TDP2 (tyrosyl-DNA phosphodiesterase 2)
- TLN1 (talin 1)
- TMEM185B (transmembrane protein 185B)
- TRAFD1 (TRAF-type zinc finger domain containing 1)
- TRMT44 (tRNA methyltransferase 44 homolog)
- TTYH2 (tweety family member 2)
- TXLNG (taxilin gamma)
- TYRO3 (TYRO3 protein tyrosine kinase)
- UBE2E2 (ubiquitin conjugating enzyme E2 E2)
- UBE2K (ubiquitin conjugating enzyme E2 K)
- UBR7 (ubiquitin protein ligase E3 component n-recognin 7)
- VAPB (VAMP associated protein B and C)
- WRNIP1 (WRN helicase interacting protein 1)
- ZBTB37 (zinc finger and BTB domain containing 37)
- ZMYM3 (zinc finger MYM-type containing 3)
- ZNF207 (zinc finger protein 207)
- ZNF318 (zinc finger protein 318)
- ZNF609 (zinc finger protein 609)
- ZNF804B (zinc finger protein 804B)
- ZRANB2 (zinc finger RANBP2-type containing 2)

microRNA: hsa-miR-519a-2-5p
